Organism: Homo sapiens
Source: MSigDB 2026.2.Hs, GO biological process

Members (7):
CD22, TMBIM6, IL33, CR1, FCRL3, FCGR2B, PARP3

Set: GOBP_NEGATIVE_REGULATION_OF_IMMUNOGLOBULIN_PRODUCTION
negative regulation of immunoglobulin production
Exact source: GO:0002638
